AWA odorant chemotaxis defective
Caenorhabditis elegans, WormBase phenotype annotations

In C. elegans, this is characterized by the failure to move towards typically attractive volatile organic molecules sensed by the AWA compared to control.

Identifier: WBPhenotype:0001061
Parent terms: is a odorant positive chemotaxis defective

Genes whose perturbation gives this phenotype (6):
- let-60 (Ras protein let-60): (allele) WBPaper00003955
- lin-45 (Raf homolog serine/threonine-protein kinase): (allele) WBPaper00003955
- mek-2 (Dual specificity mitogen-activated protein kinase kinase mek-2): (allele) WBPaper00003955
- odr-7 (Nuclear hormone receptor family member odr-7): (allele) WBPaper00067122
- odr-8 (Ufm1-specific protease): (allele) WBPaper00044965
- oxi-1 (Ubiquitin-protein ligase E3B): (allele) WBPaper00067122
